# Stomach Neoplasms

Organism: Homo sapiens
Source: miEAA, MNDR precursor

microRNAs (12):
hsa-mir-1184-1, hsa-mir-124-2, hsa-mir-124-3, hsa-mir-151a, hsa-mir-1972-1, hsa-mir-203a, hsa-mir-371a, hsa-mir-451a, hsa-mir-486-1, hsa-mir-509-1, hsa-mir-663a, hsa-mir-664a
